GO0043559 insulin binding
Rattus norvegicus, miEAA, miRWalk GO mature

microRNAs (4):
- rno-miR-1-3p
- rno-miR-133b-3p
- rno-miR-320-3p
- rno-miR-378a-3p
